# dendrite cytoplasm

Organism: Homo sapiens
Source: Harmonizome dataset COMPARTMENTS Curated Protein Localization Evidence Scores
Set type: cellular component
Association: protein-cellular component associations by integrating evidence from manual literature curation
Measurement: association by literature curation

All of the contents of a dendrite, excluding the surrounding plasma membrane. (Gene Ontology, GO_0032839)

Genes (13):
- SOD1 (superoxide dismutase 1)
- GRIK3 (glutamate ionotropic receptor kainate type subunit 3)
- LRRK2 (leucine rich repeat kinase 2)
- UHMK1 (U2AF homology motif kinase 1)
- CDKL5 (cyclin dependent kinase like 5)
- DLG4 (discs large MAGUK scaffold protein 4)
- CANX (calnexin)
- MAP2K1 (mitogen-activated protein kinase kinase 1)
- MAP2K4 (mitogen-activated protein kinase kinase 4)
- ADA (adenosine deaminase)
- MAPK1 (mitogen-activated protein kinase 1)
- GABARAPL1 (GABA type A receptor associated protein like 1)
- KLHL17 (kelch like family member 17)
